Drug targets in DrugBank (Homo sapiens), target genes, then the drug

TYK2, JAK2, JAK3, JAK1: Baricitinib
TYK2, JAK2, JAK3, JAK1: Delgocitinib
TYK2: Deucravacitinib
TYK2, JAK2, JAK1: Deuruxolitinib
TYK2, JAK1: PF-06700841
TYK2, JAK2, JAK3, JAK1: Tofacitinib
TYMP: Thymine
TYMP: Tipiracil
TYMP, LSM6: Uridine
TYMS, DHRS4L1, NQO2: 10-Propargyl-5,8-Dideazafolic Acid
TYMS: 2,4-Diamino-5-phenyl-6-ethylpyrimidine
TYMS: 6,6-DIMETHYL-1-[3-(2,4,5-TRICHLOROPHENOXY)PROPOXY]-1,6-DIHYDRO-1,3,5-TRIAZINE-2,4-DIAMINE
TYMS: ANX-510
TYMS: Capecitabine
TYMS: Deoxyuridine monophosphate
TYMS: Floxuridine
TYMS: Fosifloxuridine nafalbenamide
TYMS: N-(3,5-dimethoxyphenyl)imidodicarbonimidic diamide
TYMS: N-[2-Chloro-5-(trifluoromethyl)phenyl]imidodicarbonimidic diamide
TYMS: OSI-7904L
TYMS, FPGS: Raltitrexed
TYMS: Tegafur
TYMS, DPYD: Tegafur-uracil
TYMS: Thymectacin
TYMS: Trifluridine
TYR: Arbutin
TYR, SRD5A2, SRD5A1, SRD5A3, AKR1D1: Azelaic acid
TYR: Kojic acid
TYR: Monobenzone
TYR: N-Caffeoyltyramine
TYR: N-phenylthiourea
TYR, MCL1: Rosmarinic acid
UBA1, CAMK2A: Hexatantalum Dodecabromide
UBB: (4s)-5-Fluoro-L-Leucine
UBE2D2: (R,R)-2,3-Butanediol
UBE2T, AKT3: MK-2206
UCK2: Cytidine
UCK2, P2RY4: Cytidine-5'-Triphosphate
UCK2, P2RY4, P2RY6, P2RY11, P2RY2: Uridine 5'-triphosphate
UCKL1, DPYD: Uracil
